COQ6
Homo sapiens, miEAA, miRTarBase mature

microRNAs (2):
- hsa-miR-423-5p
- hsa-miR-1-3p
